Organism: Homo sapiens
Source: DSigDB
Evidence: text mining of abstracts

Genes named with it (57):
- ATM (ATM serine/threonine kinase): PMID 23468117, 22227188, 23378069, 23378069, 24399300, 22753029
- ATP8A2 (ATPase phospholipid transporting 8A2): PMID 20655902, 23403237, 24606240, 23457245, 21369979
- ATR (ATR checkpoint kinase): PMID 21786666, 22970243, 21172804, 22384343, 24049076, 24012676
- AURKB (aurora kinase B): PMID 20440269, 22227188, 22796626, 23045388, 21755443, 24587136
- BCL11A (BCL11 transcription factor A): PMID 22360576, 21876119, 20830771, 23409025, 24667352, 22686296
- BCL2 (BCL2 apoptosis regulator): PMID 20647761, 22522598, 21778226, 23707954, 22418850, 21933645
- BCR (BCR activator of RhoGEF and GTPase): PMID 20633771, 20633771, 21279819, 21461967, 22790637, 21618900
- CASP3 (caspase 3): PMID 24470326, 23111067, 21778226, 23707954, 21616935, 22418850
- CDC45 (cell division cycle 45): PMID 23382391, 23178807, 22024164, 21406556, 21505101
- CDC7 (cell division cycle 7): PMID 22384342, 22279046, 22279046, 22024164, 22024164, 20436286
- CDK1 (cyclin dependent kinase 1): PMID 22859679, 24434653, 24666325, 23045388, 23045388, 20172609
- CDK2 (cyclin dependent kinase 2): PMID 22976903, 21615992, 21406556, 22956538, 22956538, 23446853
- CDKN2A (cyclin dependent kinase inhibitor 2A): PMID 23676215, 23676215, 24625975, 21248468, 22322320, 22322320
- CHEK1 (checkpoint kinase 1): PMID 24434653, 24347643, 21558560, 22662261, 21440578, 20609246
- CHEK2 (checkpoint kinase 2): PMID 24049076, 21436894, 22323608, 22296825, 22333915, 23045388
- DDR2 (discoidin domain receptor tyrosine kinase 2): PMID 22106025, 21646347, 22833547, 21310713, 24135215, 24616094
- F9 (coagulation factor IX): PMID 22535498, 22360627, 23820940, 23530655, 23216455
- GP1BB (glycoprotein Ib platelet subunit beta): PMID 20936166, 21240188, 22508716, 23253856, 23253856, 24172129
- H2AX (H2A.X variant histone): PMID 21859861, 24184448, 20231360, 21347609, 21755443, 22185757
- HBB (hemoglobin subunit beta): PMID 20154037, 22341365, 20854115, 23416819, 23728664, 21083357
- HBG1 (hemoglobin subunit gamma 1): PMID 24606390, 24839774, 20378564, 19914848, 23425329
- HFM1 (helicase for meiosis 1): PMID 23382391, 22171788, 24700328, 23361013, 22508716, 23253856
- IFNA1 (interferon alpha 1): PMID 22079897, 24568548, 21228039, 23066848, 22727506, 22160037
- IFNA17 (interferon alpha 17): PMID 20199658, 20199658, 22564553, 21294321, 22252311, 24662659
- IL6 (interleukin 6): PMID 23082469, 21197073, 21906522, 21906522, 20216336, 24290434
- JAK1 (Janus kinase 1): PMID 23264594, 21766300, 24258498, 22362131, 24754420, 19802007
- JAK2 (Janus kinase 2): PMID 23573950, 21708889, 21219298, 23968379, 24399021, 22829071
- KALRN (kalirin RhoGEF kinase): PMID 20188668, 21565612, 21558560, 22171788, 24741789, 24359526
- KIT (KIT proto-oncogene, receptor tyrosine kinase): PMID 22054289, 24626649, 22410759, 21442641, 23720340
- LDHA (lactate dehydrogenase A): PMID 23391717, 21068435, 24470326, 19903897, 20517617, 20507315
- MCL1 (MCL1 apoptosis regulator, BCL2 family member): PMID 22535498, 23820940, 20647761, 23530655, 23707954, 21615396
- MMEL1 (membrane metalloendopeptidase like 1): PMID 21705500, 20431848, 24277659, 21615396, 23216455
- MMS: PMID 20885950, 24795278, 23083206, 23555814, 22277748
- MRC1 (mannose receptor C-type 1): PMID 21408151, 21593207, 22095079, 22395065, 23036200, 23045396
- MUS81 (MUS81 structure-specific endonuclease subunit): PMID 21859861, 23361013, 22917548, 22820947, 24748152
- PARP2 (poly(ADP-ribose) polymerase 2): PMID 20231360, 23707954, 24795278, 20926829, 22302683
- PCNA (proliferating cell nuclear antigen): PMID 22623772, 23029203, 22976903, 20490501, 23087128, 20571049
- PDGFRA (platelet derived growth factor receptor alpha): PMID 20534953, 20558942, 21761433, 22926771, 24577808
- POLR1B (RNA polymerase I subunit B): PMID 22863775, 20130019, 21664290, 24965470, 19959400
- PPP1R2 (protein phosphatase 1 regulatory inhibitor subunit 2): PMID 20641018, 22819947, 23083206, 23620586, 19884341
- PRSS27 (serine protease 27): PMID 22473827, 24399021, 24975338, 24610470, 21537037, 21521147
- RAD52 (RAD52 DNA repair protein): PMID 24340529, 24741789, 23045396, 22025679, 23178807, 24533124
- RAD9A (RAD9 checkpoint clamp component A): PMID 21436894, 22323608, 21291918, 21840863, 24965470, 22925454
- RHO (rhodopsin): PMID 23418162, 21886391, 20545220, 24339689, 24251092, 24829806
- SCD (stearoyl-CoA desaturase): PMID 24287747, 23335275, 21178705, 23418000, 24115743, 23834206
- SLC7A1 (solute carrier family 7 member 1): PMID 20449405, 24285797, 19951064, 20452979, 21489839, 24087936
- SST (somatostatin): PMID 23082735, 25054463, 22759739, 21955199, 22167148
- TAF8 (TATA-box binding protein associated factor 8): PMID 21436894, 21593207, 20660159, 24464993, 24587136, 23933116
- TAS2R62P (taste 2 receptor member 62, pseudogene): PMID 24485656, 21565612, 22171788, 22293751, 20676667
- TNF (tumor necrosis factor): PMID 24568548, 21766854, 21766854, 23104721, 23104721, 19757177
- TP53 (tumor protein p53): PMID 20231502, 21767662, 20440269, 21855649, 23361013, 24625975
- TP53BP1 (tumor protein p53 binding protein 1): PMID 22976903, 20231360, 22421153, 21964314, 19959400
- TPM3 (tropomyosin 3): PMID 22299211, 21279819, 21461967, 23255310, 19714331, 21618900
- TRAPPC9 (trafficking protein particle complex subunit 9): PMID 20470474, 22944561, 23927461, 24470326, 23264594, 22157736
- TSC1 (TSC complex subunit 1): PMID 23378069, 23676215, 21828134, 21664290, 24816784, 22743332
- WEE1 (WEE1 G2 checkpoint kinase): PMID 21498679, 22859679, 21558458, 21859861, 20714223, 20647223
- YWHAG (tyrosine 3-monooxygenase/tryptophan 5-monooxygenase activation protein gamma): PMID 24507815, 24507815, 24478458, 21911721, 21083522, 21537037

Compound: hydroxyurea
